Gene list: TESK1
Organism: Homo sapiens
Source: Harmonizome dataset KEA Substrates of Kinases
Set type: kinase
Association: substrate-kinase associations from low-throughput or high-throughput phosphoproteomics data
Measurement: association by data aggregation
testis-specific kinase 1. This gene product is a serine/threonine protein kinase that contains an N-terminal protein kinase domain and a C-terminal proline-rich domain. Its protein kinase domain is most closely related to those of the LIM motif-containing protein kinases (LIMKs). The encoded protein can phosphorylate myelin basic protein and histone in vitro. The testicular germ cell-specific expression and developmental pattern of expression of the mouse gene suggests that this gene plays an important role at and after the meiotic phase of spermatogenesis. [provided by RefSeq, Jul 2008] (NCBI Entrez Gene Database, 7016)
Link: http://www.ncbi.nlm.nih.gov/gene/7016

Genes (2):
CFL1, TESK1
